GO term: DNA double-strand break processing involved in repair via single-strand annealing
Species: Danio rerio
Database: Gene Ontology annotations
Description: The 5' to 3' exonucleolytic resection of the DNA at the site of the break to form a 3' single-strand DNA overhang that results in the repair of a double strand break via single-strand annealing.
Identifier: GO:0010792
Parent terms: is a DNA double-strand break processing; part of double-strand break repair via single-strand annealing
Aspect: biological process
Evidence codes: IBA biological aspect of ancestor; IEA electronic annotation

Genes annotated directly (4):
- helq (helicase, POLQ like): involved in, IBA
- rbbp8nl (RBBP8 N-terminal like): involved in, IBA
- rad52 (RAD52 homolog, DNA repair protein): involved in, IEA
- rbbp8 (retinoblastoma binding protein 8): involved in, IBA
